Midbrain reticular nucleus, retrorubral area
Mus musculus, Enrichr library Allen Brain Atlas

Set type: genes expressed above or below the brain average in a brain structure
Resource: http://www.brain-map.org/

Up-regulated or higher (301):
Gbp6, Ppif, Lox, Apba1, Adcy7, Slc4a9, Tacr3, Glyctk, Cpt1a, Fkbp11, Prss37, Upf2, Oprd1, Cd3g, Unc45b, C11ORF49, Gjd3, Il13ra1, Spats2l, Sgcd, Eps8l1, Mboat1, Slfnl1, Lrrc69, Dnpep,
Iqcj, Chrna4, Exd1, Pabpc4l, Foxa2, Sv2c, Aldh1l1, Spopl, Apoh, Or52i2, Ifrd2, En1, Endog, Pigl, Gpsm1, Slc6a3, Cavin4, Camsap1, Esrrg, Aqp2, Maoa, Ly6g5c, Lix1, Rad9b, Npas1,
Ildr1, Plcxd3, Nkain4, C11ORF86, Fam135a, Ccdc82, Cdh4, Ppp3r2, Kif3a, Vsx1, Nkain3, Or4b1, Dscc1, Tlx1, Orc3, Cdc6, Nup42, Setd4, Unc13c, Crisp1, Ube3d, Kcns3, Gipc2, Mif, Atpsckmt,
E2f2, ZNF420, Agxt2, Gabrp, Mef2a, Vma12, Vash2, Kcnk18, Mettl13, Mrgprf, Pbx3, Nudcd2, Bud23, Icam4, Kcnd3, Spats1, Rbpj, Mogs, Pld2, Gucy2c, Pdcd2l, Spdef, Hsf5, Pxmp2, Ntsr1,
Gch1, Ptpru, Pard6a, Apex1, Med22, Sftpd, Ifng, Upk3a, Sord, Nanos3, Gsdme, Gpr65, Gp6, Awat2, Pttg1, Rpp30, LOC100506944, Clvs2, Bnc2, Ctps1, Kremen2, Dsg3, Slc18a2, Ccdc63, Fchsd1,
Mob3a, Thbs2, Slc36a2, Il1rl1, Tnks, Apoc4, Chrnb3, St6galnac1, Sema3f, Ugt2a3, Scn3a, Slc46a2, Ppl, Golt1a, Mkrn2, Ormdl2, S100g, Rfwd3, Lsm5, Gimap6, Rnaseh2b, Tyrp1, Retsat, Foxa1, Acyp1,
Nfkbib, Ptger2, Abo, Spn, Pign, Mustn1, Tcf15, Fign, Rps20, Ddc, Lpo, Slc13a1, Dnai7, Cdv3, Crybb2, Pms1, Gsdmd, Hsf2bp, Ptger4, Drd2, Slc7a6, Coxfa4l2, Frmd4b, C5ORF28, Slc37a2,
Fam184a, Abcc12, Dck, Ube2i, Gpaa1, Rhbdl2, Tab3, Kif16b, Tmem185b, Sntg2, Ntn1, Angptl3, Rab11a, C14ORF2, Surf2, Opn1sw, Tmem45b, Agtr2, Cldn19, Slc7a13, Rgr, Prss36, Rccd1, Hoxc11, DYNLT1,
S1pr2, Vtn, Capn13, Zfp14, Wasf3, Slc35h1, Ccdc70, Ptprm, Lipa, Kank4, Ttc23l, Cfh, Vwce, Stac, Cmbl, Cct8, Mgp, Ptprt, C12ORF5, Fcamr, Slain2, Apln, Notch3, Kcnk5, Eaf1,
Coasy, Ipo11, Ctrc, Bbx, Decr1, C19ORF38, C14ORF39, Trim40, MMP23B, Letm2, Vwde, CYP2F1, Shd, Ahnak, Tgfbr1, Clptm1l, Atpaf1, Gata3, Gpr101, Prmt7, Pglyrp1, Haus6, C1ql2, Vill, Zmym1,
Spsb2, Ogdhl, Tmem132c, Wdr25, Pdcd1, Ap2m1, Gpr82, Tsks, Spem1, Ankrd34b, Lrrc3b, Aldh1a1, Armcx6, ZNF707, Teddm1a, Kif15, Ret, Vipr2, Rasip1, Nid2, Zfp580, Tgm1, Cast, Gltpd2, ZNF334,
Rft1, Slc10a4, Apeh, Adgre5, Plpp5, Pax5, Igsf10, Klhl1, Dbx1, C15ORF48, Prdx2, Fyttd1, Cntnap4, Slc24a1, Cachd1, Ccdc182, Mfng, Dlst, Sncg, Tifa, Las1l, Vmo1, Ptpn11, Nox3, Naa50,
Hoxb8

Down-regulated or lower (300):
Rmnd5b, Utp25, Ctdsp1, Tmem114, Filip1, C11ORF84, Rgs4, C12ORF60, Slc1a3, Kcnf1, Tesk1, Upf3b, Prss38, Slc35d1, Usp16, Aoc3, Dlg5, Btbd3, Id2, Arpp21, Mcm4, Arpc2, Taar5, Abhd2, Rhbdf1,
Tlx2, Ppp1r15b, Krt20, Plaur, Mepe, St6galnac4, Tfr2, Prap1, Syce1, Psors1c2, Id3, TAS2R41, Tbk1, Cyb5rl, Ckap2l, Atf5, Boc, Themis, Ccl28, Dpy19l3, Tcof1, Shpk, Tra2b, Map3k5, Son,
Pag1, Birc3, Rbfox1, Iyd, Mindy1, Pth1r, Cul4b, KIAA2026, Rev3l, Erbin, Tmem204, Hps4, Aicda, Rbm14, Pcdhgb2, Trarg1, Trmt9b, Ythdc1, Rest, Reln, Ankrd34a, Npy, Tmem52, Ggps1, Tiam1,
E2f3, C20ORF173, Selenon, Myo1h, Ift27, Derl3, Il22ra1, Jam2, Rgsl1, Dtwd1, Lama4, Trps1, Gmeb1, Plk5, Hoxb9, Ptgs2, Kdm6a, Hoxd13, Nup153, Golga7b, Hrh1, Psme3ip1, Tbx10, Krtcap2, Efhc2,
Rhbg, Mbd2, Grm2, Tmem209, Ccdc86, Kcnb2, Cwh43, Dsg2, Uxt, Fxyd1, Bysl, Per1, Rhobtb2, Riox2, Thrb, Bag4, Disp3, Gtf3a, Il21r, Slc5a9, Ccdc180, Ddx3y, Cntnap3, Strc, Larp1,
Mfrp, Lin9, Ptcra, Jund, Pak1ip1, Trip6, Itln1, Utp15, Ly6g6c, Dnhd1, Smtnl2, Ralgapb, Cd72, Klhl21, Krt84, Mier3, Kiss1r, Hoxb1, Tigd4, Tgfb2, Tm2d2, Cdk5, Alkbh8, FCGR1A, Zfp593,
Hnrnpf, Hook1, Cnot8, Ss18, Ncor1, Kl, Tex22, Iqcf5, Kdm4d, Usp53, Coq8b, KIAA0247, Zfp786, Ifne, Cebpa, Mphosph10, Lefty2, Coq8a, Tent2, Polq, Slf1, Notch4, Pex11a, LOC102288414, Tctn2,
Midn, Sec24d, Myod1, Stk32b, Sla2, Capza3, Nt5dc3, Tsen34, Bace2, Xrra1, Krt28, Itgb5, Fjx1, Mxd3, Top2b, Ly96, Fcer1g, Snrnp40, Zfp652, Usp46, Btk, Utp18, Barx2, Nup107, Rnf111,
Galnt7, Dpy19l2, Cst11, Golga4, C19ORF44, Kctd20, Fras1, Wfdc5, Hsd17b14, Farp1, Stom, Acap3, Srpk3, Zfp148, Dars2, Ing2, Mxd1, Adam11, Helz, Ghrh, Yap1, ZNF565, Wdr82, Acap2, Ccn4,
Bcorl1, Corin, Lad1, Trim50, Psmd8, Pcdhga11, Elf3, Srms, Crhr2, Cox18, Rnf41, Aspm, Hivep3, Mall, Armc10, Exoc5, Avpr1a, Krt17, Evi2b, Syt10, Tmem89, Dync2li1, Arl4a, Catsper1, Myo9b,
Tmem168, C14ORF180, C7ORF25, Exoc3l2, Nos3, Slpi, Arid5a, Gprc5a, Prkcq, Hscb, Wasf1, Hspa12b, Pard6b, Nudt6, Srsf11, Cnot4, Il20ra, Gabrg3, Prdm10, Slurp1, P2rx2, Polk, Popdc1, Mier2, Ubl4a,
Sh2d7, Ctsg, Rfx3, Eid2b, Col27a1, Gpr149, Mgat4b, Tomm34, Ubxn6, Dennd1a, Rhoc, Pou5f2, Rtp2, Wnt16, Hoxb3, Zfp503, Map2k2, Adamts15, Bcl11a, Apex2, Gstm2, Vps72, Foxf2, Osgep, Rfc5
